Disease: female-restricted syndromic X-linked intellectual disability 99
Species: Homo sapiens
Database: Rat Genome Database disease ontology annotations
Description: A syndromic X-linked intellectual disability characterized by delayed psychomotor development, mild to moderate intellectual disability, and a wide range of additional congenital anomalies that has material basis in heterozygous mutation in the USP9X gene on chromosome Xp11.4.
Identifier: DOID:0112025
Synonyms: MRXS99F; syndromic X-linked intellectual developmental disorder 99, female-restricted; syndromic X-linked mental retardation 99, female-restricted; X-linked female restricted facial dysmorphism-short stature-choanal atresia-intellectual disability
Parent terms: is a syndromic X-linked intellectual disability; is a X-linked dominant disease
Evidence codes: IAGP association of genotype and phenotype

Genes annotated directly (1):
- USP9X (ubiquitin specific peptidase 9 X-linked): IAGP from ClinVar; IAGP from OMIM; IAGP from ClinVar PMID:16005295; 4 more
